# gastrulation

Organism: Homo sapiens
Source: Harmonizome dataset GeneRIF Biological Term Annotations
Set type: biological term
Association: gene-biological term associations from literature-supported statements describing functions of genes
Measurement: association by literature curation

A complex and coordinated series of cellular movements that occurs at the end of cleavage during embryonic development of most animals. The details of gastrulation vary from species to species, but usually result in the formation of the three primary germ layers, ectoderm, mesoderm and endoderm. (Gene Ontology, GO_0007369)

Genes (14):
DAG1 MMP14 PTPN11 WNT11 LEFTY2 LEFTY1 GREM1 TGIF2 DAAM1 SNAI2 TWSG1 TOB1 MSX2 ZIC3
